Set: Polymyositis
Species: Homo sapiens
Database: Enrichr library Rare Diseases AutoRIF ARCHS4 Predictions
Set type: genes associated with a disease
Resource: https://amp.pharm.mssm.edu/geneshot/

Genes (200):
ACOD1, ACSL1, ADA2, ADGRE2, ADORA2A, ADPRH, AMPD3, APOBR, APOL3, APOL6, ARAP1, ARHGAP30, ARID5A, BCL3, C1QA, C1QC, C3AR1, CASP5, CCR1, CCR5, CCRL2, CD14, CD274, CD4, CD40,
CD48, CD53, CD68, CD86, CEBPB, CH507-9B2.1, CMPK2, CREG1, CSF1R, CSK, CTSH, CTSS, CTSZ, CXCL16, CYBA, CYTH1, CYTH4, DHX58, DRAM1, EHD1, ELF4, ELL, EMILIN2, EPSTI1, FCER1G,
FCGR2B, FCGRT, FERMT3, FLVCR2, FMNL1, FTL, GBP1, GBP2, GMIP, GPR132, GPR84, GPSM3, GRAMD1A, GRN, HCK, HCLS1, HELZ2, HLA-A, HLA-B, HLA-DMB, HLA-DPB1, HLA-DRB1, HLA-E, ICAM1, IFI30,
IFI35, IFIH1, IFIT3, IFNGR2, IL10RA, IL15RA, IL1RN, IL27, IL4R, IRF1, IRF5, IRF7, IRF9, ISG20, ITGAX, LACTB, LAP3, LAPTM5, LCP1, LCP2, LGALS9, LILRA3, LILRB1, LILRB2, LILRB3,
LILRB4, LILRB5, LITAF, LSP1, LYN, MAN2B1, MAPKAPK2, MGAT1, MMP19, MOB3C, MPEG1, MSC, MX2, MYO1G, MYO9B, NCF1, NCF1C, NCF2, NCKAP1L, NEURL3, NFKB1, NFKB2, NFKBIE, NINJ1, NLRC5,
NOD2, NPL, OAS1, OAS2, OASL, OGFR, OSCAR, PARP10, PARP12, PARP14, PFKFB3, PIK3AP1, PIK3R5, PILRA, PIM3, PLAUR, PLEKHO1, PLEKHO2, PML, PPP1R18, PRKCD, PSAP, PTPN1, PTPN6, RAPGEF1,
RASSF5, RELB, RHOG, RNF19B, RPS6KA1, RSAD2, SBNO2, SECTM1, SH3BP1, SIGLEC1, SIGLEC9, SIRPA, SLAMF1, SLAMF7, SLC15A3, SLC2A6, SLC43A2, SOCS1, SOCS3, SOD2, SPI1, SQOR, SRC, STAT5A, STAT6,
STX11, STXBP2, TAP1, TCIRG1, TFEB, THEMIS2, TICAM1, TLR2, TLR8, TNF, TNFAIP2, TNFAIP8, TNFRSF14, TNFRSF1B, TNIP1, TOM1, TRAF1, TRIM25, TSPAN33, TYMP, TYROBP, UNC93B1, VASP, VAV1, ZC3H12A
